septal organ of Masera
Mus musculus, Alliance of Genome Resources curated wild-type expression

Identifier: EMAPA:35766
Parent terms: part of septal olfactory organ
Aspect: anatomical structure

Genes expressed here (5):
- Or10a4 (olfactory receptor family 10 subfamily A member 4): (TS28, knock-in reporter) PMID:10559395
- Slc8a2 (solute carrier family 8 (sodium/calcium exchanger), member 2): (TS28, immunohistochemistry) PMID:17311327
- Slc8a3 (solute carrier family 8 (sodium/calcium exchanger), member 3): (TS28, immunohistochemistry) PMID:17311327
- Slc24a1 (solute carrier family 24 (sodium/potassium/calcium exchanger), member 1): (TS28, RNA in situ) PMID:17311327
- Slc8a1 (solute carrier family 8 (sodium/calcium exchanger), member 1): (TS28, immunohistochemistry) PMID:17311327
